# nucleus accumbens development

Organism: Rattus norvegicus
Source: Gene Ontology annotations
Aspect: biological process
Evidence codes: ISO sequence orthology

The progression of the nucleus accumbens over time from its initial formation until its mature state. The nucleus accumbens is a collection of pleomorphic cells in the caudal part of the anterior horn of the lateral ventricle, in the region of the olfactory tubercle, lying between the head of the caudate nucleus and the anterior perforated substance. It is part of the ventral striatum, a composite structure considered part of the basal ganglia.

Genes annotated directly (1):
- Aldh1a3 (aldehyde dehydrogenase 1 family, member A3): acts upstream of or within, ISO

Identifier: GO:0021768
Synonyms: accumbens nucleus development
Parent terms: is a neural nucleus development; part of striatum development; part of limbic system development
